Organism: Caenorhabditis elegans
Source: Alliance of Genome Resources disease annotations
Evidence codes: IEA electronic annotation

Associated genes (1):
- aipr-1 (AIP/AIPL N-terminal FKBP-type PPIase domain-containing protein): implicated via orthology, IEA based on AIPL1 (Hsa), Aipl1 (Mmu)

Disease: Leber congenital amaurosis 4
A Leber congenital amaurosis that is characterized by a relatively severe phenotype, with maculopathy and marked bone-spicule pigmentary retinopathy in most and keratoconus and cataract in a large subset and that has material basis in mutation in the AIPL1 gene on chromosome 17p13.
Identifier: DOID:0110332
Synonyms: amaurosis congenita of Leber, 4; LCA4; Leber congenital amaurosis, type 4
Parent terms: is a autosomal recessive disease; is a Leber congenital amaurosis
